# Elevated expression in Neutrophil progenitors (cell type) (part 1 of 2)

Organism: Homo sapiens
Source: Human Protein Atlas

Genes (890):
- ABCA13: (cell type enriched, 4412.3 nCPM)
- ABHD5: (cell type enhanced, 1162.9 nCPM)
- ABI1: (cell type enhanced, 761.7 nCPM)
- ABTB1: (cell type enhanced, 146.4 nCPM)
- ACAD8 (acyl-CoA dehydrogenase family member 8): (cell type enhanced, 58.9 nCPM)
- ACAP2: (cell type enhanced, 1126.0 nCPM)
- ACER3: (cell type enhanced, 336.7 nCPM)
- ACTN1 (actinin alpha 1): (cell type enhanced, 575.2 nCPM)
- ACTR2: (cell type enhanced, 1466.5 nCPM)
- ACTR3: (cell type enhanced, 1358.6 nCPM)
- ADAM8: (cell type enhanced, 44.4 nCPM)
- ADD3: (cell type enhanced, 796.6 nCPM)
- ADGRE1: (cell type enhanced, 48.1 nCPM)
- ADGRE5: (cell type enhanced, 819.9 nCPM)
- ADGRG3: (group enriched, 444.3 nCPM)
- ADPGK: (cell type enhanced, 164.0 nCPM)
- ADSS2: (cell type enhanced, 726.7 nCPM)
- AFF2: (cell type enhanced, 659.3 nCPM)
- AGAP2 (ArfGAP with GTPase domain, ankyrin repeat and PH domain 2): (cell type enhanced, 39.9 nCPM)
- AGFG1: (cell type enhanced, 597.0 nCPM)
- AGO4: (cell type enhanced, 372.1 nCPM)
- AGPS: (cell type enhanced, 517.0 nCPM)
- AGTPBP1: (cell type enhanced, 1490.7 nCPM)
- AGTRAP: (cell type enhanced, 136.3 nCPM)
- ALDH3B1: (cell type enhanced, 134.3 nCPM)
- ALOX5AP: (cell type enhanced, 1950.0 nCPM)
- ALPK1: (group enriched, 733.4 nCPM)
- AMPD3: (cell type enhanced, 228.6 nCPM)
- ANKRD13A: (cell type enhanced, 229.4 nCPM)
- ANKRD13D: (cell type enhanced, 243.2 nCPM)
- ANKRD18A: (cell type enhanced, 212.3 nCPM)
- ANKRD22: (cell type enhanced, 137.0 nCPM)
- ANKRD33B: (cell type enhanced, 200.8 nCPM)
- ANKRD44: (cell type enhanced, 580.3 nCPM)
- ANKS1A: (cell type enhanced, 550.5 nCPM)
- ANLN: (cell type enhanced, 134.9 nCPM)
- ANO10: (cell type enhanced, 715.2 nCPM)
- ANP32A: (cell type enhanced, 483.7 nCPM)
- ANP32E (acidic nuclear phosphoprotein 32 family member E): (cell type enhanced, 219.6 nCPM)
- ANTXR2: (cell type enhanced, 1005.4 nCPM)
- ANXA3: (cell type enhanced, 1295.8 nCPM)
- AOAH: (cell type enhanced, 321.5 nCPM)
- AP3S1: (cell type enhanced, 338.8 nCPM)
- AP5B1: (cell type enhanced, 82.5 nCPM)
- APAF1: (cell type enhanced, 499.2 nCPM)
- APBB1IP: (cell type enhanced, 864.7 nCPM)
- APMAP: (cell type enhanced, 452.9 nCPM)
- APOBR: (cell type enhanced, 54.6 nCPM)
- ARAP3: (cell type enhanced, 27.7 nCPM)
- AREL1: (cell type enhanced, 145.2 nCPM)
- ARFGEF1: (cell type enhanced, 1700.8 nCPM)
- ARG1: (group enriched, 1426.7 nCPM)
- ARHGAP11A (Rho GTPase activating protein 11A): (cell type enhanced, 1.9 nCPM)
- ARHGAP15: (group enriched, 5134.5 nCPM)
- ARHGAP19: (cell type enhanced, 1.5 nCPM)
- ARHGAP24 (Rho GTPase activating protein 24): (cell type enhanced, 1961.1 nCPM)
- ARHGAP25: (cell type enhanced, 202.0 nCPM)
- ARHGAP30: (cell type enhanced, 245.8 nCPM)
- ARHGAP4: (cell type enhanced, 54.3 nCPM)
- ARHGAP9: (cell type enhanced, 142.2 nCPM)
- ARHGDIB (Rho GDP dissociation inhibitor beta): (cell type enhanced, 912.1 nCPM)
- ARHGEF18: (cell type enhanced, 402.1 nCPM)
- ARHGEF6: (cell type enhanced, 197.2 nCPM)
- ARID3A: (cell type enhanced, 180.2 nCPM)
- ARK2N: (cell type enhanced, 295.7 nCPM)
- ARL11: (cell type enhanced, 40.2 nCPM)
- ARMC8: (cell type enhanced, 322.4 nCPM)
- ARPC4-TTLL3 (ARPC4-TTLL3 readthrough): (cell type enhanced, 16.2 nCPM)
- ARPC5: (cell type enhanced, 1259.2 nCPM)
- ARRB2: (cell type enhanced, 241.3 nCPM)
- ARRDC5: (cell type enhanced, 46.1 nCPM)
- ARSB (arylsulfatase B): (cell type enhanced, 138.6 nCPM)
- ASAP1: (cell type enhanced, 1451.2 nCPM)
- ASPH: (cell type enhanced, 899.7 nCPM)
- ASPM: (cell type enhanced, 111.0 nCPM)
- ATAD2: (cell type enhanced, 319.9 nCPM)
- ATAD5: (cell type enhanced, 97.8 nCPM)
- ATF7IP (activating transcription factor 7 interacting protein): (cell type enhanced, 517.1 nCPM)
- ATG7: (cell type enhanced, 1324.4 nCPM)
- ATP11B (ATPase phospholipid transporting 11B (putative)): (group enriched, 1086.3 nCPM)
- ATP2A3: (cell type enhanced, 344.8 nCPM)
- ATP8A1: (cell type enhanced, 709.7 nCPM)
- ATP8B3: (cell type enhanced, 10.9 nCPM)
- ATP8B4: (cell type enhanced, 3655.2 nCPM)
- AURKB: (cell type enhanced, 29.6 nCPM)
- AZI2 (5-azacytidine induced 2): (cell type enhanced, 241.9 nCPM)
- AZU1: (group enriched, 473.3 nCPM)
- B4GALT5: (cell type enhanced, 1670.6 nCPM)
- BAG4 (BAG cochaperone 4): (cell type enhanced, 117.2 nCPM)
- BARD1: (cell type enhanced, 168.1 nCPM)
- BAZ1A: (cell type enhanced, 1072.2 nCPM)
- BCL2L15: (cell type enhanced, 75.0 nCPM)
- BICD2: (cell type enhanced, 105.7 nCPM)
- BID: (cell type enhanced, 175.0 nCPM)
- BIN2: (cell type enhanced, 389.9 nCPM)
- BIN3: (cell type enhanced, 186.4 nCPM)
- BLM: (cell type enhanced, 80.9 nCPM)
- BLTP1: (cell type enhanced, 837.6 nCPM)
- BNIP2: (cell type enhanced, 168.6 nCPM)
- BPI: (group enriched, 848.7 nCPM)
- BRCA1: (cell type enhanced, 96.5 nCPM)
- BRCA2: (cell type enhanced, 106.8 nCPM)
- BRIP1: (cell type enhanced, 194.5 nCPM)
- BST1: (cell type enhanced, 224.7 nCPM)
- BTK: (cell type enhanced, 54.0 nCPM)
- BUB1 (BUB1 mitotic checkpoint serine/threonine kinase): (cell type enhanced, 36.7 nCPM)
- BUB1B: (cell type enhanced, 43.7 nCPM)
- C11orf21: (cell type enhanced, 53.1 nCPM)
- C16orf54: (cell type enhanced, 43.2 nCPM)
- C19orf38: (cell type enhanced, 75.7 nCPM)
- C1orf162: (cell type enhanced, 174.9 nCPM)
- C3AR1: (cell type enhanced, 196.5 nCPM)
- C5AR2: (cell type enhanced, 56.3 nCPM)
- CAB39 (calcium binding protein 39): (cell type enhanced, 720.1 nCPM)
- CAMKK2: (cell type enhanced, 249.8 nCPM)
- CAMP: (group enriched, 1430.3 nCPM)
- CAP1: (cell type enhanced, 1261.9 nCPM)
- CAPZA1: (cell type enhanced, 709.1 nCPM)
- CARD6: (cell type enhanced, 35.4 nCPM)
- CARD8: (cell type enhanced, 157.4 nCPM)
- CASP10: (cell type enhanced, 125.5 nCPM)
- CAT: (cell type enhanced, 333.6 nCPM)
- CATSPERE: (cell type enhanced, 119.1 nCPM)
- CBL: (cell type enhanced, 368.6 nCPM)
- CC2D2B: (cell type enhanced, 67.3 nCPM)
- CCDC125: (cell type enhanced, 73.5 nCPM)
- CCDC88B: (cell type enhanced, 172.9 nCPM)
- CCNA2: (cell type enhanced, 52.6 nCPM)
- CCNE2: (cell type enhanced, 38.5 nCPM)
- CCPG1: (cell type enhanced, 139.8 nCPM)
- CD101: (cell type enhanced, 25.3 nCPM)
- CD177: (group enriched, 425.3 nCPM)
- CD200R1: (cell type enhanced, 78.8 nCPM)
- CD300LF (CD300 molecule like family member f): (cell type enhanced, 35.5 nCPM)
- CD302: (cell type enhanced, 105.0 nCPM)
- CD53: (cell type enhanced, 371.9 nCPM)
- CD93: (cell type enhanced, 132.5 nCPM)
- CDA: (cell type enhanced, 635.5 nCPM)
- CDADC1: (group enriched, 483.9 nCPM)
- CDC25A: (cell type enhanced, 11.2 nCPM)
- CDC25C: (cell type enhanced, 35.7 nCPM)
- CDC42SE2: (cell type enhanced, 791.0 nCPM)
- CDCA2: (cell type enhanced, 31.3 nCPM)
- CDCA5: (cell type enhanced, 28.2 nCPM)
- CDCA7L: (cell type enhanced, 180.9 nCPM)
- CDCA8 (cell division cycle associated 8): (cell type enhanced, 45.3 nCPM)
- CDK14: (cell type enhanced, 725.7 nCPM)
- CDK17: (cell type enhanced, 380.4 nCPM)
- CDK19: (cell type enhanced, 473.1 nCPM)
- CDKN2D (cyclin dependent kinase inhibitor 2D): (cell type enhanced, 222.0 nCPM)
- CDYL2: (cell type enhanced, 120.6 nCPM)
- CEACAM1: (cell type enhanced, 472.9 nCPM)
- CEACAM21: (cell type enhanced, 4.1 nCPM)
- CEACAM3: (group enriched, 138.1 nCPM)
- CEACAM4: (cell type enhanced, 4.5 nCPM)
- CEACAM6: (cell type enhanced, 244.6 nCPM)
- CEACAM8: (cell type enriched, 1216.8 nCPM)
- CEBPE: (cell type enriched, 94.0 nCPM)
- CELF2 (CUGBP Elav-like family member 2): (cell type enhanced, 2527.5 nCPM)
- CENPE: (cell type enhanced, 108.0 nCPM)
- CENPF: (cell type enhanced, 166.0 nCPM)
- CENPI: (cell type enhanced, 34.1 nCPM)
- CENPK: (cell type enhanced, 116.2 nCPM)
- CENPP: (cell type enhanced, 404.5 nCPM)
- CEP128: (cell type enhanced, 245.1 nCPM)
- CEP350: (cell type enhanced, 721.0 nCPM)
- CEP55: (cell type enhanced, 26.7 nCPM)
- CERT1: (cell type enhanced, 573.4 nCPM)
- CFLAR: (cell type enhanced, 823.9 nCPM)
- CGAS (cyclic GMP-AMP synthase): (cell type enhanced, 103.5 nCPM)
- CHD7: (cell type enhanced, 458.2 nCPM)
- CHI3L1: (cell type enhanced, 161.2 nCPM)
- CHIT1: (group enriched, 257.0 nCPM)
- CHSY1: (cell type enhanced, 216.5 nCPM)
- CHUK: (cell type enhanced, 84.0 nCPM)
- CIP2A (cellular inhibitor of PP2A): (cell type enhanced, 87.3 nCPM)
- CIT (citron rho-interacting serine/threonine kinase): (cell type enhanced, 102.8 nCPM)
- CKAP2L: (cell type enhanced, 32.0 nCPM)
- CKAP4: (cell type enhanced, 551.3 nCPM)
- CLC (Charcot-Leyden crystal galectin): (cell type enriched, 191.3 nCPM)
- CLEC12A: (cell type enhanced, 806.3 nCPM)
- CLEC4D: (group enriched, 131.8 nCPM)
- CLEC5A: (cell type enhanced, 66.8 nCPM)
- CLEC6A: (cell type enhanced, 2.7 nCPM)
- CLINT1 (clathrin interactor 1): (cell type enhanced, 611.8 nCPM)
- CLSPN: (cell type enhanced, 62.6 nCPM)
- CLTCL1 (clathrin heavy chain like 1): (cell type enhanced, 463.3 nCPM)
- CMTM6: (cell type enhanced, 560.8 nCPM)
- CNN2: (cell type enhanced, 286.2 nCPM)
- CNTLN: (cell type enhanced, 240.2 nCPM)
- CNTNAP3C: (cell type enhanced, 46.1 nCPM)
- CNTRL (centriolin): (cell type enhanced, 332.1 nCPM)
- COL23A1: (cell type enhanced, 127.7 nCPM)
- COP1 (COP1 E3 ubiquitin ligase): (group enriched, 1335.9 nCPM)
- CORO1A: (cell type enhanced, 239.4 nCPM)
- CORO2A: (cell type enhanced, 182.1 nCPM)
- COTL1: (cell type enhanced, 521.4 nCPM)
- CPEB2: (cell type enhanced, 260.3 nCPM)
- CPNE2: (cell type enhanced, 99.5 nCPM)
- CPNE3: (cell type enhanced, 968.8 nCPM)
- CR1: (cell type enhanced, 136.8 nCPM)
- CRISP3: (cell type enhanced, 614.4 nCPM)
- CRLF3: (cell type enhanced, 248.9 nCPM)
- CSF2RA: (cell type enhanced, 156.6 nCPM)
- CSGALNACT1: (cell type enhanced, 2572.4 nCPM)
- CSGALNACT2: (cell type enhanced, 1283.4 nCPM)
- CST7: (cell type enhanced, 306.2 nCPM)
- CTSG: (group enriched, 544.7 nCPM)
- CTSS: (cell type enhanced, 828.5 nCPM)
- CYB5R4 (cytochrome b5 reductase 4): (cell type enhanced, 286.7 nCPM)
- CYBB: (cell type enhanced, 1957.9 nCPM)
- CYFIP2: (cell type enhanced, 422.9 nCPM)
- CYP4F3: (group enriched, 959.7 nCPM)
- CYRIB: (cell type enhanced, 1952.8 nCPM)
- CYYR1: (cell type enhanced, 138.4 nCPM)
- DAAM2: (cell type enhanced, 165.4 nCPM)
- DACH1: (cell type enhanced, 1979.1 nCPM)
- DAGLB: (cell type enhanced, 78.3 nCPM)
- DCP2: (cell type enhanced, 232.4 nCPM)
- DDIAS: (cell type enhanced, 30.5 nCPM)
- DEF6: (cell type enhanced, 104.2 nCPM)
- DEFA3: (cell type enriched, 5810.9 nCPM)
- DEFA4: (cell type enriched, 392.3 nCPM)
- DENND1C: (cell type enhanced, 28.4 nCPM)
- DENND3: (cell type enhanced, 271.7 nCPM)
- DEPDC1B (DEP domain containing 1B): (cell type enhanced, 78.5 nCPM)
- DGKD: (cell type enhanced, 158.8 nCPM)
- DGKG: (cell type enhanced, 323.6 nCPM)
- DHRS9 (dehydrogenase/reductase 9): (cell type enhanced, 120.4 nCPM)
- DIAPH1: (cell type enhanced, 551.7 nCPM)
- DIAPH2: (cell type enhanced, 1785.7 nCPM)
- DIAPH3: (cell type enhanced, 186.1 nCPM)
- DIP2A: (cell type enhanced, 297.7 nCPM)
- DLGAP5: (cell type enhanced, 63.2 nCPM)
- DMXL2 (Dmx like 2): (cell type enhanced, 364.3 nCPM)
- DNA2: (cell type enhanced, 58.3 nCPM)
- DNAJC13: (cell type enhanced, 438.0 nCPM)
- DOCK11: (cell type enhanced, 570.5 nCPM)
- DOCK2: (cell type enhanced, 1068.5 nCPM)
- DOCK8: (cell type enhanced, 1121.6 nCPM)
- DOK3: (group enriched, 173.8 nCPM)
- DOP1B: (cell type enhanced, 418.9 nCPM)
- DPEP2: (cell type enhanced, 41.0 nCPM)
- DPYD: (cell type enhanced, 2214.0 nCPM)
- DRAM1: (cell type enhanced, 190.9 nCPM)
- DRAXIN: (cell type enhanced, 2.6 nCPM)
- DSTYK: (cell type enhanced, 180.3 nCPM)
- DTL: (cell type enhanced, 77.7 nCPM)
- DUSP6: (cell type enhanced, 262.5 nCPM)
- DYNLT5: (cell type enhanced, 67.6 nCPM)
- E2F1: (cell type enhanced, 15.8 nCPM)
- E2F3: (cell type enhanced, 366.3 nCPM)
- E2F8: (cell type enhanced, 31.0 nCPM)
- EAF2: (cell type enhanced, 216.4 nCPM)
- ECT2: (cell type enhanced, 85.4 nCPM)
- EDEM1: (cell type enhanced, 202.0 nCPM)
- EDEM3: (cell type enhanced, 506.1 nCPM)
- EEIG2: (cell type enhanced, 249.0 nCPM)
- EEPD1: (cell type enhanced, 223.5 nCPM)
- EIF4G3: (cell type enhanced, 1639.9 nCPM)
- ELANE: (group enriched, 524.5 nCPM)
- ELF4: (cell type enhanced, 81.4 nCPM)
- ELMO1: (cell type enhanced, 1278.2 nCPM)
- ELOVL3: (cell type enhanced, 4.9 nCPM)
- EMB: (cell type enhanced, 1921.4 nCPM)
- EML4: (cell type enhanced, 731.7 nCPM)
- ENPP4: (cell type enhanced, 151.9 nCPM)
- ENSG00000254979: (cell type enhanced, 3.4 nCPM)
- ENSG00000260861: (cell type enhanced, 3.8 nCPM)
- ENSG00000266953: (cell type enhanced, 4.1 nCPM)
- ENSG00000267618: (cell type enhanced, 1.4 nCPM)
- ENSG00000269711: (group enriched, 7.6 nCPM)
- ENSG00000273217: (cell type enhanced, 7.1 nCPM)
- ENSG00000286235: (cell type enhanced, 2.6 nCPM)
- ENSG00000289724: (cell type enhanced, 2.3 nCPM)
- ENSG00000290149: (cell type enhanced, 138.2 nCPM)
- ENSG00000290183: (cell type enhanced, 36.0 nCPM)
- ENTPD1: (cell type enhanced, 989.1 nCPM)
- EP300: (cell type enhanced, 447.5 nCPM)
- EREG: (cell type enhanced, 402.2 nCPM)
- ERG: (cell type enhanced, 685.0 nCPM)
- ERLIN1 (ER lipid raft associated 1): (cell type enhanced, 215.5 nCPM)
- EVI2B: (cell type enhanced, 349.6 nCPM)
- EXO1: (cell type enhanced, 17.6 nCPM)
- EXOC6: (cell type enhanced, 592.8 nCPM)
- EZH2: (cell type enhanced, 246.2 nCPM)
- FAM107B: (cell type enhanced, 1631.4 nCPM)
- FAM111A: (cell type enhanced, 120.7 nCPM)
- FAM151B: (cell type enhanced, 179.2 nCPM)
- FAM217B: (cell type enhanced, 109.4 nCPM)
- FAM8A1: (cell type enhanced, 121.9 nCPM)
- FANCB: (cell type enhanced, 46.4 nCPM)
- FANCD2: (cell type enhanced, 52.6 nCPM)
- FANCI (FA complementation group I): (cell type enhanced, 109.1 nCPM)
- FAR1: (cell type enhanced, 670.4 nCPM)
- FAR2: (cell type enhanced, 903.9 nCPM)
- FBXL5: (group enriched, 899.0 nCPM)
- FBXO43: (cell type enhanced, 10.8 nCPM)
- FBXO5: (cell type enhanced, 51.8 nCPM)
- FBXO9: (cell type enhanced, 383.8 nCPM)
- FBXW2: (cell type enhanced, 302.2 nCPM)
- FCAR (Fc alpha receptor): (cell type enhanced, 7.3 nCPM)
- FCER1G: (cell type enhanced, 491.8 nCPM)
- FCN1: (cell type enhanced, 713.6 nCPM)
- FEM1C: (cell type enhanced, 122.2 nCPM)
- FES: (cell type enhanced, 119.8 nCPM)
- FGD3: (cell type enhanced, 217.7 nCPM)
- FGD4: (cell type enhanced, 1727.6 nCPM)
- FGR: (cell type enhanced, 307.3 nCPM)
- FHIP2A: (cell type enhanced, 141.6 nCPM)
- FIG4: (cell type enhanced, 150.5 nCPM)
- FLI1 (Fli-1 proto-oncogene, ETS transcription factor): (cell type enhanced, 778.5 nCPM)
- FLOT2: (cell type enhanced, 335.2 nCPM)
- FLVCR1: (cell type enhanced, 147.7 nCPM)
- FOLR3: (cell type enhanced, 75.2 nCPM)
- FOXM1: (cell type enhanced, 31.2 nCPM)
- FOXN2: (cell type enhanced, 403.8 nCPM)
- FRAT1: (cell type enhanced, 32.0 nCPM)
- FRAT2: (cell type enhanced, 77.4 nCPM)
- FRY (FRY microtubule binding protein): (cell type enhanced, 740.8 nCPM)
- FYB1: (cell type enhanced, 1172.2 nCPM)
- G6PD: (cell type enhanced, 148.2 nCPM)
- GALNT14: (cell type enhanced, 120.6 nCPM)
- GAPT: (cell type enhanced, 71.0 nCPM)
- GBE1: (cell type enhanced, 886.8 nCPM)
- GCA: (group enriched, 2176.9 nCPM)
- GCNT1: (cell type enhanced, 302.9 nCPM)
- GDAP2: (cell type enhanced, 137.2 nCPM)
- GFI1: (cell type enhanced, 83.3 nCPM)
- GFOD1: (cell type enhanced, 186.0 nCPM)
- GFOD2: (cell type enhanced, 104.7 nCPM)
- GGTA1: (cell type enhanced, 111.3 nCPM)
- GIT2: (cell type enhanced, 381.7 nCPM)
- GLIPR2: (cell type enhanced, 211.0 nCPM)
- GLT1D1: (group enriched, 680.3 nCPM)
- GMFG: (cell type enhanced, 534.3 nCPM)
- GMIP (GEM interacting protein): (cell type enhanced, 88.9 nCPM)
- GNAI2: (cell type enhanced, 445.2 nCPM)
- GNAQ: (cell type enhanced, 2052.7 nCPM)
- GNB4: (cell type enhanced, 164.6 nCPM)
- GNG2: (cell type enhanced, 429.6 nCPM)
- GPD2 (glycerol-3-phosphate dehydrogenase 2): (cell type enhanced, 504.7 nCPM)
- GPR132 (G protein-coupled receptor 132): (cell type enhanced, 64.5 nCPM)
- GPR141: (cell type enhanced, 10.9 nCPM)
- GPR160: (cell type enhanced, 252.4 nCPM)
- GPR84 (G protein-coupled receptor 84): (group enriched, 43.9 nCPM)
- GRB2 (growth factor receptor bound protein 2): (cell type enhanced, 693.8 nCPM)
- GRK2: (cell type enhanced, 222.7 nCPM)
- GRK6 (G protein-coupled receptor kinase 6): (cell type enhanced, 113.3 nCPM)
- GSR: (cell type enhanced, 199.9 nCPM)
- GTSE1: (cell type enhanced, 52.0 nCPM)
- GYG1: (cell type enhanced, 583.7 nCPM)
- GYS1: (cell type enhanced, 200.4 nCPM)
- H1-3: (cell type enhanced, 130.1 nCPM)
- H1-4: (cell type enhanced, 131.3 nCPM)
- H2AC11: (cell type enhanced, 29.4 nCPM)
- H2AC12: (cell type enhanced, 26.7 nCPM)
- H2AC13: (cell type enhanced, 8.6 nCPM)
- H2AC16: (cell type enhanced, 31.4 nCPM)
- H2AC20: (cell type enhanced, 94.3 nCPM)
- H2AC21: (cell type enhanced, 7.5 nCPM)
- H2AC4 (H2A clustered histone 4): (cell type enhanced, 6.7 nCPM)
- H2BC12: (cell type enhanced, 11.9 nCPM)
- H2BC14: (cell type enhanced, 3.2 nCPM)
- H2BC17: (cell type enhanced, 9.4 nCPM)
- H2BC3: (cell type enhanced, 7.1 nCPM)
- H3C2: (cell type enhanced, 81.0 nCPM)
- H3C3 (H3 clustered histone 3): (cell type enhanced, 10.2 nCPM)
- H4C6: (cell type enhanced, 5.3 nCPM)
- H4C9: (cell type enhanced, 5.3 nCPM)
- HACD4: (cell type enhanced, 103.5 nCPM)
- HCK: (cell type enhanced, 433.6 nCPM)
- HCLS1: (cell type enhanced, 443.0 nCPM)
- HCST: (cell type enhanced, 171.5 nCPM)
- HHEX: (cell type enhanced, 49.6 nCPM)
- HIF1A: (cell type enhanced, 642.2 nCPM)
- HIPK1: (cell type enhanced, 548.7 nCPM)
- HJURP: (cell type enhanced, 24.7 nCPM)
- HK3: (cell type enhanced, 102.7 nCPM)
- HLX: (cell type enhanced, 48.9 nCPM)
- HMGB2: (cell type enhanced, 1076.2 nCPM)
- HMGN2: (cell type enhanced, 258.9 nCPM)
- HNRNPLL: (cell type enhanced, 529.9 nCPM)
- HRH2: (cell type enhanced, 149.0 nCPM)
- HRH4: (cell type enhanced, 4.6 nCPM)
- HS3ST3B1: (cell type enhanced, 115.3 nCPM)
- HS3ST5: (cell type enhanced, 209.3 nCPM)
- HSD17B11: (cell type enhanced, 87.5 nCPM)
- HTRA3: (cell type enhanced, 23.4 nCPM)
- HYCC2: (cell type enhanced, 295.5 nCPM)
- ICAM3: (cell type enhanced, 223.0 nCPM)
- IGLL1: (cell type enhanced, 18.7 nCPM)
- IKZF1: (cell type enhanced, 1672.8 nCPM)
- IL17RA: (cell type enhanced, 579.4 nCPM)
- IL18RAP: (group enriched, 294.5 nCPM)
- IL1RAP: (cell type enhanced, 246.6 nCPM)
- IL4R: (cell type enhanced, 208.4 nCPM)
- IL6R: (cell type enhanced, 206.0 nCPM)
- INCENP: (cell type enhanced, 30.8 nCPM)
- INHBA: (cell type enhanced, 165.7 nCPM)
- INSC (INSC spindle orientation adaptor protein): (cell type enhanced, 9.8 nCPM)
- IPCEF1 (interaction protein for cytohesin exchange factors 1): (cell type enhanced, 67.1 nCPM)
- IQGAP2: (cell type enhanced, 821.6 nCPM)
- IQGAP3: (cell type enhanced, 14.7 nCPM)
- IRAK3 (interleukin 1 receptor associated kinase 3): (cell type enhanced, 2381.1 nCPM)
- IRS2: (cell type enhanced, 778.1 nCPM)
- ITGA4: (cell type enhanced, 189.2 nCPM)
- ITGAL: (cell type enhanced, 77.4 nCPM)
- ITGAM: (cell type enhanced, 685.8 nCPM)
- ITGB2 (integrin subunit beta 2): (cell type enhanced, 309.9 nCPM)
- ITPRIP: (cell type enhanced, 169.8 nCPM)
- IVNS1ABP: (cell type enhanced, 839.6 nCPM)
- JAK2: (cell type enhanced, 438.8 nCPM)
- JAK3: (cell type enhanced, 223.2 nCPM)
- JDP2: (cell type enhanced, 315.1 nCPM)
- KBTBD6: (cell type enhanced, 74.4 nCPM)
- KBTBD7: (cell type enhanced, 153.2 nCPM)
- KCNAB2: (cell type enhanced, 160.4 nCPM)
- KCND1: (cell type enhanced, 2.7 nCPM)
- KCNE1: (cell type enhanced, 173.7 nCPM)
- KCNE3: (cell type enhanced, 74.2 nCPM)
- KCNQ5: (cell type enhanced, 822.6 nCPM)
- KDM1B: (cell type enhanced, 290.4 nCPM)
- KDM6A: (cell type enhanced, 1305.9 nCPM)
- KDM7A: (cell type enhanced, 425.8 nCPM)
- KIAA0513: (cell type enhanced, 119.9 nCPM)
- KIAA0825: (cell type enhanced, 474.8 nCPM)
- KIF11: (cell type enhanced, 117.7 nCPM)
- KIF14: (cell type enhanced, 93.1 nCPM)
- KIF18A: (cell type enhanced, 49.7 nCPM)
- KIF18B: (cell type enhanced, 27.4 nCPM)
- KIF1B: (cell type enhanced, 896.0 nCPM)
- KIF20A: (cell type enhanced, 13.5 nCPM)
- KIF21B: (cell type enhanced, 76.8 nCPM)
- KIF23: (cell type enhanced, 36.2 nCPM)
- KIF4A: (cell type enhanced, 53.6 nCPM)
- KLF7: (cell type enhanced, 565.2 nCPM)
- KLHL15: (cell type enhanced, 139.6 nCPM)
- KNL1: (cell type enhanced, 124.9 nCPM)
- KNTC1: (cell type enhanced, 72.1 nCPM)
- LAPTM5 (lysosomal protein transmembrane 5): (cell type enhanced, 629.5 nCPM)
